Gene list: REACTOME_SYNTHESIS_OF_DOLICHYL_PHOSPHATE
Species: Mus musculus
Database: MSigDB 2026.2.Mm, Reactome pathways
Description: Synthesis of dolichyl-phosphate
Exact source: R-MMU-446199

Members (7):
Dhdds, Dhrsx, Dolk, Dolpp1, Mvd, Nus1, Srd5a3
